atrioventricular valve formation (GO:0003190)
Danio rerio, FishEnrichr library GO Biological Process GeneRIF

Set type: genes linked to the term through PubMed papers that mention both

Genes (10):
- pdcd4b (programmed cell death 4b)
- fbn3 (fibrillin 3)
- id4 (inhibitor of DNA binding 4)
- dre-mir-21-1 (microRNA 21-1)
- crip2 (cysteine rich protein 2)
- nr2f1a (nuclear receptor subfamily 2, group F, member 1a)
- prss23 (serine protease 23)
- 192346
- ahr2 (aryl hydrocarbon receptor 2)
- dchs1b (dachsous cadherin-related 1b)
